# gga-miR-3525

Organism: Gallus gallus
Source: miRDB v6.0
Method: targets predicted by MirTarget, scored from 50 to 100; a score above 80 is most likely real

Predicted targets, score 80 to 90 (31):
ADGRL2 ARID4B CEP128 CERS3 DKK3 DNAH12 DYNLL2 ELOVL5 INSYN2B KCNQ5 KIAA0825 LDAH LRRC59 MSI2 MTAP PDE3A PDLIM3 PHLPP1 PHYHIPL RAB39B RFXAP SAMD8 SCN3A SCN8A SMC3
TNIK UHRF1 USP31 USP46 VPS26B WDR44

Predicted targets, score 90 to 100 (16):
ATRNL1, FAM126B, GABARAPL2, GALNT3, GZMK, LGALS8, NAALADL2, PLPP4, PPP3CA, RAP2C, RIMS2, ROCK1, SLMAP, TAF4, TOX, UGCG

Transcript models since retired from RefSeq, score 80 or more (53):
XM_004935478, XM_004941933, XM_015275786, XM_015282543, XM_015282673, XM_015282674, XM_015282980, XM_015282981, XM_015282982, XM_015284118, XM_015284841, XM_015287357, XM_015287366, XM_015287963, XM_015289203, XM_015289465, XM_015289467, XM_015289468, XM_015291716, XM_015291850, XM_015293018, XM_015293019, XM_015293020, XM_015293022, XM_015293023,
XM_015293025, XM_015293026, XM_015293027, XM_015293028, XM_015293030, XM_015293032, XM_015293033, XM_015293034, XM_015293035, XM_015293036, XM_015293037, XM_015293038, XM_015293039, XM_015294530, XM_015296167, XM_015296168, XM_015296170, XM_015296171, XM_015296172, XM_015296173, XM_015296176, XM_015296177, XM_015296178, XM_015296180, XM_015296182,
XM_015296183, XM_015296185, XM_424275
